Gene list: PMC6461666-41598 2019 42445 MOESM2 ESM.xlsx-DYRK1A AbC1 IgG Rep2-Gene Symbol DYRK1A
Species: Homo sapiens
Database: Enrichr library Rummagene kinases
Study: PMC6461666
Set type: gene sets mined from supplementary tables of open-access papers
Resource: https://rummagene.com/

Genes (119):
ACTB, ACTC1, ACTG1, ALYREF, BANF1, BCLAF1, CALML5, CASP14, CDSN, CEP290, CHTOP, CSE1L, DCAF7, DDX1, DDX3X, DDX5, DNAJA1, DSC1, DSG1, DSP, DYRK1A, EIF4A3, ERH, EWSR1, FABP5,
FABP5P3, FAM53C, FGB, FGG, FLG2, FMR1, FN1, FUS, FXR1, G3BP2, GAPDH, H1-2, H1-4, H1-5, H2AC12, H2AC4, H2AC8, H2AZ1, H2BC11, H2BC13, H3C13, H3C14, H3C15, HNRNPC, HNRNPCL1,
HNRNPCL2, HNRNPCL4, HNRNPF, HNRNPH1, HNRNPM, HNRNPU, HRNR, HSPA8, HSPB1, JUP, KPRP, MYH9, NUMA1, PABPC1, PABPC3, PARP1, PARP2, PIP, PKM, POLDIP3, PPHLN1, PRDX1, RBM14, RBM14-RBM4, RBMX,
RNF169, RPL11, RPL13, RPL17, RPL18, RPL18A, RPL21, RPL24, RPL27A, RPL28, RPL7, RPS10, RPS11, RPS12, RPS14, RPS15A, RPS16, RPS18, RPS2, RPS29, RPS3, RPS4X, RPS5, RPS6, RPS8,
RTRAF, SAFB, SAFB2, SERPINB12, SFPQ, SPECC1, TAF15, TGM2, THBS1, THRAP3, TROAP, TUBA1C, TUBB, TUBB4B, U2AF1L4, VIM, XRCC5, XRCC6, YBX1
